PYRAZINAMIDE
Homo sapiens, Probes & Drugs

Targets (7):
- FAS (Fas cell surface death receptor): inhibitor; drug target
- TSHR (thyroid stimulating hormone receptor): biochemical pActivity 7.7
- ADORA3 (adenosine A3 receptor): biochemical pActivity 5.41
- INHA (inhibin subunit alpha): inhibitor
- ADRA1A (adrenoceptor alpha 1A): cellular pActivity 4.55
- MC4R (melanocortin 4 receptor): biochemical pActivity 4.99
- MC3R (melanocortin 3 receptor): biochemical pActivity 4.9
